Disease: Schistosomiasis Japonica
Species: Mus musculus
Database: Rat Genome Database disease ontology annotations
Description: Schistosomiasis caused by Schistosoma japonicum. It is endemic in the Far East and affects the bowel, liver, and spleen.
Identifier: DOID:9002433
Synonyms: schistosoma japonicum infection; schistosomiasis japonicum
Parent terms: is a intestinal schistosomiasis
Evidence codes: IDA direct assay; IEP expression pattern; IMP mutant phenotype; ISO sequence orthology

Genes annotated directly (7):
- Pdcd1 (programmed cell death 1): IEP PMID:27792733; ISO PMID:27792733 | severity, IMP PMID:27792733
- H2-Aa (histocompatibility 2, class II antigen A, alpha): susceptibility, ISO PMID:16042197
- Mir223 (microRNA 223): ISO PMID:24330517 | treatment, IEP PMID:24330517
- Serpinh1 (serine (or cysteine) peptidase inhibitor, clade H, member 1): IEP PMID:31612672
- Il18 (interleukin 18): treatment, IDA PMID:19467215
- Il33 (interleukin 33): ISO PMID:22590860 | severity, IDA PMID:25944738 | treatment, IMP PMID:25944738
- Cd1d1 (CD1d1 antigen): treatment, IMP PMID:33283278
